Proximal tubule cell, Kidney
Mus musculus, CellMarker 2.0

Papers: Single-cell transcriptomics of the mouse kidney reveals potential cellular targets of kidney disease. Science (New York, N.Y.) 2018 (PMID 29622724)
Tissue: Kidney
Condition: normal

Marker genes (119):
- 4833439L19Rik (RIKEN cDNA 4833439L19 gene): single-cell sequencing (PMID 29622724)
- Acaa1b (acetyl-Coenzyme A acyltransferase 1B): single-cell sequencing (PMID 29622724)
- Acox1 (acyl-Coenzyme A oxidase 1, palmitoyl): single-cell sequencing (PMID 29622724)
- Acox3 (acyl-Coenzyme A oxidase 3, pristanoyl): single-cell sequencing (PMID 29622724)
- Acsm2 (acyl-CoA synthetase medium-chain family member 2): single-cell sequencing (PMID 29622724)
- Acy3 (aminoacylase 3): single-cell sequencing (PMID 29622724)
- Ak4 (adenylate kinase 4): single-cell sequencing (PMID 29622724)
- Akr1a1 (aldo-keto reductase family 1, member A1): single-cell sequencing (PMID 29622724)
- Akr1c21 (aldo-keto reductase family 1, member C21): single-cell sequencing (PMID 29622724)
- Akr7a5 (aldo-keto reductase family 7, member A5): single-cell sequencing (PMID 29622724)
- Aldh6a1 (aldehyde dehydrogenase family 6, subfamily A1): single-cell sequencing (PMID 29622724)
- Asl (argininosuccinate lyase): single-cell sequencing (PMID 29622724)
- Aspdh (aspartate dehydrogenase domain containing): single-cell sequencing (PMID 29622724)
- Ass1 (argininosuccinate synthetase 1): single-cell sequencing (PMID 29622724)
- Bdh2 (3-hydroxybutyrate dehydrogenase, type 2): single-cell sequencing (PMID 29622724)
- Bkgd (beta-keto-L-gulonate decarboxylase): single-cell sequencing (PMID 29622724)
- Ca14 (carbonic anhydrase 14): single-cell sequencing (PMID 29622724)
- Calml4 (calmodulin-like 4): single-cell sequencing (PMID 29622724)
- Cat (catalase): single-cell sequencing (PMID 29622724)
- Ccdc107 (coiled-coil domain containing 107): single-cell sequencing (PMID 29622724)
- Cda (cytidine deaminase): single-cell sequencing (PMID 29622724)
- Cela1 (chymotrypsin-like elastase family, member 1): single-cell sequencing (PMID 29622724)
- Ces1d (carboxylesterase 1D): single-cell sequencing (PMID 29622724)
- Ces1f (carboxylesterase 1F): single-cell sequencing (PMID 29622724)
- Cndp2 (CNDP dipeptidase 2): single-cell sequencing (PMID 29622724)
- Cyp2d26 (cytochrome P450, family 2, subfamily d, polypeptide 26): single-cell sequencing (PMID 29622724)
- Cyp2e1 (cytochrome P450, family 2, subfamily e, polypeptide 1): single-cell sequencing (PMID 29622724)
- Cyp2j5 (cytochrome P450, family 2, subfamily j, polypeptide 5): single-cell sequencing (PMID 29622724)
- D630029K05Rik (RIKEN cDNA D630029K05 gene): single-cell sequencing (PMID 29622724)
- Defb29 (defensin beta 29): single-cell sequencing (PMID 29622724)
- Dnajc12 (DnaJ heat shock protein family (Hsp40) member C12): single-cell sequencing (PMID 29622724)
- Dnase1 (deoxyribonuclease I): single-cell sequencing (PMID 29622724)
- Eci3 (enoyl-Coenzyme A delta isomerase 3): single-cell sequencing (PMID 29622724)
- Ephx2 (epoxide hydrolase 2, cytoplasmic): single-cell sequencing (PMID 29622724)
- Errfi1 (ERBB receptor feedback inhibitor 1): single-cell sequencing (PMID 29622724)
- Fah (fumarylacetoacetate hydrolase): single-cell sequencing (PMID 29622724)
- Fbp1 (fructose bisphosphatase 1): single-cell sequencing (PMID 29622724)
- Fmo2 (flavin containing monooxygenase 2): single-cell sequencing (PMID 29622724)
- Folr1 (folate receptor alpha): single-cell sequencing (PMID 29622724)
- Fth1 (ferritin heavy polypeptide 1): single-cell sequencing (PMID 29622724)
- Fut9 (fucosyltransferase 9): single-cell sequencing (PMID 29622724)
- G6pc1 (glucose-6-phosphatase catalytic subunit 1): single-cell sequencing (PMID 29622724)
- Gcdh (glutaryl-Coenzyme A dehydrogenase): single-cell sequencing (PMID 29622724)
- Ghr (growth hormone receptor): single-cell sequencing (PMID 29622724)
- Glyat (glycine-N-acyltransferase): single-cell sequencing (PMID 29622724)
- Gm10804 (predicted gene 10804): single-cell sequencing (PMID 29622724)
- Gpd1 (glycerol-3-phosphate dehydrogenase 1 (soluble)): single-cell sequencing (PMID 29622724)
- Gpx1 (glutathione peroxidase 1): single-cell sequencing (PMID 29622724)
- Gstz1 (glutathione transferase zeta 1 (maleylacetoacetate isomerase)): single-cell sequencing (PMID 29622724)
- Guca2b (guanylate cyclase activator 2b): single-cell sequencing (PMID 29622724)
- Hao2 (hydroxyacid oxidase 2): single-cell sequencing (PMID 29622724)
- Hsd3b2 (hydroxy-delta-5-steroid dehydrogenase, 3 beta- and steroid delta-isomerase 2): single-cell sequencing (PMID 29622724)
- Hspe1 (heat shock protein 1 (chaperonin 10)): single-cell sequencing (PMID 29622724)
- Hykk (hydroxylysine kinase 1): single-cell sequencing (PMID 29622724)
- Inmt (indolethylamine N-methyltransferase): single-cell sequencing (PMID 29622724)
- Kcnj15 (potassium inwardly-rectifying channel, subfamily J, member 15): single-cell sequencing (PMID 29622724)
- Keg1 (kidney expressed gene 1): single-cell sequencing (PMID 29622724)
- Khk (ketohexokinase): single-cell sequencing (PMID 29622724)
- Lap3 (leucine aminopeptidase 3): single-cell sequencing (PMID 29622724)
- Ldhd (lactate dehydrogenase D): single-cell sequencing (PMID 29622724)
- Lrp2 (low density lipoprotein receptor-related protein 2): single-cell sequencing (PMID 29622724)
- Macrod2 (mono-ADP ribosylhydrolase 2): single-cell sequencing (PMID 29622724)
- Mep1a (meprin 1 alpha): single-cell sequencing (PMID 29622724)
- Mettl26 (methyltransferase like 26): reported as 0610011F06Rik; single-cell sequencing (PMID 29622724)
- Miox (myo-inositol oxygenase): single-cell sequencing (PMID 29622724)
- Mpv17l (Mpv17 transgene, kidney disease mutant-like): single-cell sequencing (PMID 29622724)
- Nat8 (N-acetyltransferase 8 (GCN5-related)): single-cell sequencing (PMID 29622724)
- Nat8f1 (N-acetyltransferase 8 (GCN5-related) family member 1): reported as Cml1; single-cell sequencing (PMID 29622724)
- Nat8f6 (N-acetyltransferase 8 (GCN5-related) family member 6): reported as Gm11128; single-cell sequencing (PMID 29622724)
- Neu1 (neuraminidase 1): single-cell sequencing (PMID 29622724)
- Nox4 (NADPH oxidase 4): single-cell sequencing (PMID 29622724)
- Nudt19 (nudix hydrolase 19): single-cell sequencing (PMID 29622724)
- Pck1 (phosphoenolpyruvate carboxykinase 1, cytosolic): single-cell sequencing (PMID 29622724)
- Pdzk1 (PDZ domain containing 1): single-cell sequencing (PMID 29622724)
- Pecr (peroxisomal trans-2-enoyl-CoA reductase): single-cell sequencing (PMID 29622724)
- Pipox (pipecolic acid oxidase): single-cell sequencing (PMID 29622724)
- Prodh (proline dehydrogenase): single-cell sequencing (PMID 29622724)
- Prodh2 (proline dehydrogenase (oxidase) 2): single-cell sequencing (PMID 29622724)
- Prss8 (serine protease 8 (prostasin)): single-cell sequencing (PMID 29622724)
- Rab11fip3 (RAB11 family interacting protein 3 (class II)): single-cell sequencing (PMID 29622724)
- Rida (reactive intermediate imine deaminase A homolog): reported as Hrsp12; single-cell sequencing (PMID 29622724)
- Scp2 (sterol carrier protein 2, liver): single-cell sequencing (PMID 29622724)
- Slc13a3 (solute carrier family 13 (sodium-dependent dicarboxylate transporter), member 3): single-cell sequencing (PMID 29622724)
- Slc17a1 (solute carrier family 17 (sodium phosphate), member 1): single-cell sequencing (PMID 29622724)
- Slc17a3 (solute carrier family 17 (sodium phosphate), member 3): single-cell sequencing (PMID 29622724)
- Slc22a1 (solute carrier family 22 (organic cation transporter), member 1): single-cell sequencing (PMID 29622724)
- Slc22a12 (solute carrier family 22 (organic anion/cation transporter), member 12): single-cell sequencing (PMID 29622724)
- Slc22a28 (solute carrier family 22, member 28): single-cell sequencing (PMID 29622724)
- Slc22a30 (solute carrier family 22, member 30): single-cell sequencing (PMID 29622724)
- Slc22a6 (solute carrier family 22 (organic anion transporter), member 6): single-cell sequencing (PMID 29622724)
- Slc22a8 (solute carrier family 22 (organic anion transporter), member 8): single-cell sequencing (PMID 29622724)
- Slc27a2 (solute carrier family 27 (fatty acid transporter), member 2): single-cell sequencing (PMID 29622724)
- Slc34a1 (solute carrier family 34 (sodium phosphate), member 1): single-cell sequencing (PMID 29622724)
- Slc37a4 (solute carrier family 37 (glucose-6-phosphate transporter), member 4): single-cell sequencing (PMID 29622724)
- Slc47a1 (solute carrier family 47, member 1): single-cell sequencing (PMID 29622724)
- Slc4a4 (solute carrier family 4 (anion exchanger), member 4): single-cell sequencing (PMID 29622724)
- Slc5a8 (solute carrier family 5 (iodide transporter), member 8): single-cell sequencing (PMID 29622724)
- Slc67a1 (solute carrier family 67 member 1): single-cell sequencing (PMID 29622724)
- Slc6a18 (solute carrier family 6 (neurotransmitter transporter), member 18): single-cell sequencing (PMID 29622724)
- Slc6a19 (solute carrier family 6 (neurotransmitter transporter), member 19): single-cell sequencing (PMID 29622724)
- Slc6a20b (solute carrier family 6 (neurotransmitter transporter), member 20B): single-cell sequencing (PMID 29622724)
- Slc7a13 (solute carrier family 7, (cationic amino acid transporter, y+ system) member 13): single-cell sequencing (PMID 29622724)
- Slc7a7 (solute carrier family 7 (cationic amino acid transporter, y+ system), member 7): single-cell sequencing (PMID 29622724)
- Slco1a6 (solute carrier organic anion transporter family, member 1a6): single-cell sequencing (PMID 29622724)
- Snhg11 (small nucleolar RNA host gene 11): single-cell sequencing (PMID 29622724)
- Sord (sorbitol dehydrogenase): single-cell sequencing (PMID 29622724)
- Tcn2 (transcobalamin 2): single-cell sequencing (PMID 29622724)
- Them7 (thioesterase superfamily member 7): single-cell sequencing (PMID 29622724)
- Tmem106a (transmembrane protein 106A): single-cell sequencing (PMID 29622724)
- Tmem150a (transmembrane protein 150A): single-cell sequencing (PMID 29622724)
- Tmem174 (transmembrane protein 174): single-cell sequencing (PMID 29622724)
- Tnfaip8 (tumor necrosis factor, alpha-induced protein 8): single-cell sequencing (PMID 29622724)
- Trim7 (tripartite motif-containing 7): single-cell sequencing (PMID 29622724)
- Ttc36 (tetratricopeptide repeat domain 36): single-cell sequencing (PMID 29622724)
- Ugt2b38 (UDP glucuronosyltransferase 2 family, polypeptide B38): single-cell sequencing (PMID 29622724)
- Ugt3a1 (UDP glycosyltransferases 3 family, polypeptide A1): single-cell sequencing (PMID 29622724)
- Ugt3a2 (UDP glycosyltransferases 3 family, polypeptide A2): single-cell sequencing (PMID 29622724)
- Upb1 (ureidopropionase, beta): single-cell sequencing (PMID 29622724)
- Xylb (xylulokinase homolog (H. influenzae)): single-cell sequencing (PMID 29622724)
